GO term: pericardium morphogenesis
Species: Canis lupus familiaris
Database: Gene Ontology annotations
Description: The process in which the anatomical structure of the pericardium is generated and organized.
Identifier: GO:0003344
Parent terms: is a morphogenesis of an epithelial sheet; is a embryonic morphogenesis; part of pericardium development
Child terms with annotated genes: proepicardium cell migration involved in pericardium morphogenesis (1)
Aspect: biological process
Evidence codes: IEA electronic annotation

Genes annotated directly: involved in, IEA (4):
- BMP7 (bone morphogenetic protein 7)
- DLL4 (delta like canonical Notch ligand 4)
- NOTCH1 (notch receptor 1)
- TBX20 (T-box transcription factor 20)

Further genes annotated to more specific terms (1):
FLRT3
